# autosomal recessive nonsyndromic deafness 89

Organism: Rattus norvegicus
Source: Alliance of Genome Resources disease annotations
Evidence codes: IEA electronic annotation

An autosomal recessive nonsyndromic deafness that has material basis in mutation in the KARS gene on chromosome 16q23.

Associated genes (1):
- Kars1 (lysyl-tRNA synthetase 1): implicated via orthology, IEA based on KARS1 (Hsa), KRS1 (Sce)

Identifier: DOID:0110534
Synonyms: AUTOSOMAL RECESSIVE NONSYNDROMIC HEARING LOSS 89; DEAFNESS, AUTOSOMAL RECESSIVE 89; DFNB89
Parent terms: is a autosomal recessive nonsyndromic deafness
